Organism: Macaca mulatta
Source: Gene Ontology annotations
Aspect: biological process
Evidence codes: IEA electronic annotation

Genes annotated directly (1):
- VPS54 (VPS54 subunit of GARP complex): involved in, IEA

GO term: neural tissue regeneration
The regrowth of neural tissue following its loss or destruction.
Identifier: GO:0097719
Parent terms: is a tissue regeneration
